# TG(20:0/22:5(7Z,10Z,13Z,16Z,19Z)/18:3(9Z,12Z,15Z))

Organism: Homo sapiens
Source: Harmonizome dataset HMDB Metabolites of Enzymes
Set type: metabolite
Association: protein-metabolite associations by manual literature curation
Measurement: association by literature curation

Genes (34):
APOA1, APOA4, APOA5, APOB, APOC3, APOE, CD36, CEL, CES1, CETP, CPT1A, CPT1B, CPT2, DGAT1, DGAT2, LIPA, LIPC, LIPE, LIPF, LIPG, LPL, MGLL, MOGAT1, MOGAT2, MOGAT3,
MTTP, P4HB, PLB1, PNLIP, PNLIPRP1, PNLIPRP2, PNPLA3, PNPLA4, SLC27A1

Link: http://www.hmdb.ca/metabolites/HMDB46198
